UMP catabolic process
Sus scrofa, Gene Ontology annotations

The chemical reactions and pathways resulting in the breakdown of UMP, uridine monophosphate.

Identifier: GO:0046050
Synonyms: UMP breakdown; UMP catabolism; UMP degradation
Parent terms: is a pyrimidine ribonucleoside monophosphate catabolic process; is a pyrimidine ribonucleotide catabolic process; is a UMP metabolic process
Aspect: biological process
Evidence codes: IEA electronic annotation

Genes annotated directly: involved in, IEA (5):
- NT5C (5', 3'-nucleotidase, cytosolic)
- DPYS (dihydropyrimidinase)
- UPP2 (uridine phosphorylase 2)
- DPYD (dihydropyrimidine dehydrogenase)
- NT5M (5',3'-nucleotidase, mitochondrial)
